PMC3936199 F3
Homo sapiens, Enrichr library PFOCR Pathways 2023

Study: PMC3936199
Set type: genes read from a pathway figure of a published paper
Resource: https://pfocr.wikipathways.org/

Genes (11):
ARNT, EPO, EPOR, HFE, IL6R, SMAD1, SMAD4, SMAD5, STAT3, TFR2, TMPRSS6
